decreased heart weight
Mus musculus (genes given as human orthologs), Harmonizome dataset MPO Gene-Phenotype Associations

less than average weight of the heart compared to controls (Mammalian Phenotype Ontology, MP_0002834)

Link: http://www.informatics.jax.org/searches/Phat.cgi?id=MP:0002834
Set type: phenotype
Association: gene-phenotype associations from phenotyping studies of knockout mice
Measurement: association by various assays depending on phenotype

Genes (54):
- DNASE1L2 (deoxyribonuclease 1 like 2)
- SLC9A1 (solute carrier family 9 member A1)
- NOS1 (nitric oxide synthase 1)
- GALC (galactosylceramidase)
- CBX6 (chromobox 6)
- HTR2B (5-hydroxytryptamine receptor 2B)
- PLAGL1 (PLAG1 like zinc finger 1)
- DYRK1A (dual specificity tyrosine phosphorylation regulated kinase 1A)
- AGTR1 (angiotensin II receptor type 1)
- ACE (angiotensin I converting enzyme)
- TTN (titin)
- NRG1 (neuregulin 1)
- RCAN1 (regulator of calcineurin 1)
- TERC (telomerase RNA component)
- ARL4D (ARF like GTPase 4D)
- POR (cytochrome p450 oxidoreductase)
- SNORD50A (small nucleolar RNA, C/D box 50A)
- AGT (angiotensinogen)
- MAPK6 (mitogen-activated protein kinase 6)
- SPP1 (secreted phosphoprotein 1)
- VEGFB (vascular endothelial growth factor B)
- TSC22D1 (TSC22 domain family member 1)
- LMNA (lamin A/C)
- SNORD50B (small nucleolar RNA, C/D box 50B)
- ACSL4 (acyl-CoA synthetase long chain family member 4)
- MECOM (MDS1 and EVI1 complex locus)
- BMAL1 (basic helix-loop-helix ARNT like 1)
- SLC6A6 (solute carrier family 6 member 6)
- TCF7 (transcription factor 7)
- ESR1 (estrogen receptor 1)
- TLR2 (toll like receptor 2)
- IL6 (interleukin 6)
- CHST14 (carbohydrate sulfotransferase 14)
- TKT (transketolase)
- GRIN2D (glutamate ionotropic receptor NMDA type subunit 2D)
- TTC7A (tetratricopeptide repeat domain 7A)
- DEDD (death effector domain containing)
- HP1BP3 (heterochromatin protein 1 binding protein 3)
- GHRHR (growth hormone releasing hormone receptor)
- FGF16 (fibroblast growth factor 16)
- BBX (BBX high mobility group box domain containing)
- IGFBP2 (insulin like growth factor binding protein 2)
- FBXO11 (F-box protein 11)
- GHR (growth hormone receptor)
- GNAS (GNAS complex locus)
- SLC38A10 (solute carrier family 38 member 10)
- AGTR2 (angiotensin II receptor type 2)
- XIRP2 (xin actin binding repeat containing 2)
- SGCG (sarcoglycan gamma)
- FUS (FUS DNA/RNA binding protein)
- KLF5 (KLF transcription factor 5)
- PPARGC1A (PPARG coactivator 1 alpha)
- GIPC1 (GIPC PDZ domain containing family member 1)
- CRTC1 (CREB regulated transcription coactivator 1)
